WP_16P13_11_COPY_NUMBER_VARIATION_SYNDROME
Homo sapiens, MSigDB 2026.2.Hs, WikiPathways

16p13 11 copy number variation syndrome

Exact source: WP5502

Members (28):
- PCM1 (pericentriolar material 1)
- BMERB1 (bMERB domain containing 1)
- DCTN4 (dynactin subunit 4)
- DCTN1 (dynactin subunit 1)
- KIAA0753 (KIAA0753)
- NDE1 (nudE neurodevelopment protein 1)
- OFD1 (OFD1 centriole and centriolar satellite protein)
- CEP20 (centrosomal protein 20)
- PLK1 (polo like kinase 1)
- GATA3 (GATA binding protein 3)
- ABCC1 (ATP binding cassette subfamily C member 1 (ABCC1 blood group))
- ACTR10 (actin related protein 10)
- DCP2 (decapping mRNA 2)
- ACTR1B (actin related protein 1B)
- PLAGL1 (PLAG1 like zinc finger 1)
- CEP170P1 (centrosomal protein 170 pseudogene 1)
- CEP170 (centrosomal protein 170)
- MARF1 (meiosis regulator and mRNA stability factor 1)
- PAFAH1B1 (platelet activating factor acetylhydrolase 1b regulatory subunit 1)
- RAP1A (RAP1A, member of RAS oncogene family)
- DCTN6 (dynactin subunit 6)
- MYH11 (myosin heavy chain 11)
- ABCC6 (ATP binding cassette subfamily C member 6)
- RAPGEF4 (Rap guanine nucleotide exchange factor 4)
- DISC1 (DISC1 scaffold protein)
- ACTR1A (actin related protein 1A)
- PLAG1 (PLAG1 zinc finger)
- DCP1A (decapping mRNA 1A)
